Organism: Caenorhabditis elegans
Source: Alliance of Genome Resources curated wild-type expression

Genes expressed here (2):
- egl-18 (Putative transcription factor egl-18): (Nematoda Life Stage, in situ reporter) PMID:11532911
- elt-6 (Transcription factor elt-6): (Nematoda Life Stage, in situ reporter) PMID:11532911

Structure: ABarappaap
embryonic cell
Identifier: WBbt:0006103
Parent terms: is a embryonic cell
